Set: GOMF_MHC_PROTEIN_BINDING
Species: Mus musculus
Database: MSigDB 2026.2.Mm, GO molecular function
Description: MHC protein binding
Exact source: GO:0042287

Members (37):
- Atp5f1a (ATP synthase F1 subunit alpha)
- Atp5f1b (ATP synthase F1 subunit beta)
- Bcap31 (B cell receptor associated protein 31)
- Cd244a (CD244 molecule A)
- Cd4 (CD4 antigen)
- Cd74 (CD74 antigen (invariant polypeptide of major histocompatibility complex, class II antigen-associated))
- Cd81 (CD81 antigen)
- Cd8b1 (CD8 subunit beta 1)
- Col2a1 (collagen, type II, alpha 1)
- Cyrib (CYFIP related Rac1 interactor B)
- Derl1 (Der1-like domain family, member 1)
- Fcrl6 (Fc receptor-like 6)
- H2-D1 (histocompatibility 2, D region locus 1)
- H2-K1 (histocompatibility 2, K1, K region)
- H2-Q1 (histocompatibility 2, Q region locus 1)
- H2-Q10 (histocompatibility 2, Q region locus 10)
- H2-Q2 (histocompatibility 2, Q region locus 2)
- H2-Q4 (histocompatibility 2, Q region locus 4)
- H2-Q6 (histocompatibility 2, Q region locus 6)
- H2-Q7 (histocompatibility 2, Q region locus 7)
- H2-T23 (histocompatibility 2, T region locus 23)
- Kir3dl1 (killer cell immunoglobulin-like receptor, three domains, long cytoplasmic tail, 1)
- Kir3dl2 (killer cell immunoglobulin-like receptor, three domains, long cytoplasmic tail, 2)
- Klra17 (killer cell lectin-like receptor, subfamily A, member 17)
- Klrd1 (killer cell lectin-like receptor, subfamily D, member 1)
- Klrk1 (killer cell lectin-like receptor subfamily K, member 1)
- Lag3 (lymphocyte-activation gene 3)
- Marchf1 (membrane associated ring-CH-type finger 1)
- Marchf8 (membrane associated ring-CH-type finger 8)
- Mfsd6 (major facilitator superfamily domain containing 6)
- Pdia3 (protein disulfide isomerase associated 3)
- Pilrb1 (paired immunoglobin-like type 2 receptor beta 1)
- Pirb (paired Ig-like receptor B)
- Tap1 (transporter 1, ATP-binding cassette, sub-family B (MDR/TAP))
- Tap2 (transporter 2, ATP-binding cassette, sub-family B (MDR/TAP))
- Tubb5 (tubulin, beta 5 class I)
- Vcp (valosin containing protein)
